# regulation of miRNA metabolic process (GO:2000628)

Organism: Mus musculus
Source: miEAA, GO Annotations indirect mature

microRNAs (23):
mmu-miR-488-3p, mmu-miR-743a-3p, mmu-miR-5126, mmu-miR-471-3p, mmu-miR-1264-3p, mmu-miR-495-3p, mmu-miR-7b-5p, mmu-miR-136-5p, mmu-miR-421-3p, mmu-miR-1192, mmu-miR-3108-5p, mmu-miR-21a-5p, mmu-miR-323-3p, mmu-miR-181a-5p, mmu-miR-743b-3p, mmu-miR-30e-5p, mmu-miR-541-5p, mmu-miR-324-3p, mmu-let-7b-5p, mmu-miR-146a-5p, mmu-miR-466q, mmu-miR-124-5p, mmu-miR-758-3p
